GO term: coumarin metabolic process
Species: Mus musculus
Database: Gene Ontology annotations
Description: The chemical reactions and pathways involving coumarins, compounds derived from the phenylacrylic skeleton of cinnamic acids.
Identifier: GO:0009804
Synonyms: coumarin metabolism
Parent terms: is a phenylpropanoid metabolic process
Child terms with annotated genes: coumarin catabolic process (3)
Aspect: biological process
Evidence codes: IBA biological aspect of ancestor; IEA electronic annotation; ISO sequence orthology

Genes annotated directly (4):
- Cyp1a1 (cytochrome P450, family 1, subfamily a, polypeptide 1): involved in, ISO; IEA
- Cyp2a12 (cytochrome P450, family 2, subfamily a, polypeptide 12): involved in, IBA
- Cyp2a4 (cytochrome P450, family 2, subfamily a, polypeptide 4): involved in, IBA
- Cyp2a5 (cytochrome P450, family 2, subfamily a, polypeptide 5): involved in, IBA

Further genes annotated to more specific terms (3):
- Ugt1a8 (UDP glucuronosyltransferase 1 family, polypeptide A8)
- Pon3 (paraoxonase 3)
- Ugt1a7c (UDP glucuronosyltransferase 1 family, polypeptide A7C)
